# hypural 3

Organism: Danio rerio
Source: ZFIN single-gene phenotypes, by affected structure or process
Aspect: zebrafish anatomy

Hypural dorsal to hypural 2 that supports the upper lobe of the caudal fin.

Genes whose perturbation gives this phenotype (1):
- gdf5 (growth differentiation factor 5): (shortened) gdf5<uu3703/uu3703> (AB) ZDB-PUB-210710-11

Identifier: ZFA:0001562
Parent terms: is a hypural
